Organism: Drosophila melanogaster
Source: FlyBase phenotype annotations (phenotypic class, or the anatomical structure affected)

Genes whose perturbation gives this phenotype (1):
- fru (fruitless): fru<F> (ectopic, male) PMID:24440391; fru<M> PMID:24440391

Phenotype: adult fruitless aDT-b (female) neuron
Adult female fruitless neuron that develops from neuroblast CREa1 (Ito et al., 2013), has its soma dorsal to the antennal lobe and contralateral dendritic arbors in the subesophageal zone (Yu et al., 2010). It projects dorsally to terminate in the lateral protocerebral complex (Yu et al., 2010).
Identifier: FBbt:00110417
Synonyms: adult female fruitless aDT2 neuron; female aDT-b neuron
Parent terms: is a adult CREa1 (female) lineage neuron; is a adult fruitless aDT-b neuron
